# long-chain fatty-acyl-CoA biosynthetic process

Organism: Homo sapiens
Source: Harmonizome dataset GO Biological Process Annotations 2023
Set type: biological process
Association: gene-biological process associations from curated gene annotations
Measurement: association by literature curation

The chemical reactions and pathways resulting in the formation of a long-chain fatty-acyl-CoA any derivative of coenzyme A in which the sulfhydryl group is in a thioester linkage with a long-chain fatty-acyl group. Long-chain fatty-acyl-CoAs have chain lengths of C13 or more. (Gene Ontology, GO_0035338)

Genes (18):
- ACSBG1 (acyl-CoA synthetase bubblegum family member 1)
- ACSBG2 (acyl-CoA synthetase bubblegum family member 2)
- ACSF3 (acyl-CoA synthetase family member 3)
- ACSL1 (acyl-CoA synthetase long chain family member 1)
- ACSL3 (acyl-CoA synthetase long chain family member 3)
- ACSL4 (acyl-CoA synthetase long chain family member 4)
- ACSL5 (acyl-CoA synthetase long chain family member 5)
- ACSL6 (acyl-CoA synthetase long chain family member 6)
- ELOVL1 (ELOVL fatty acid elongase 1)
- ELOVL2 (ELOVL fatty acid elongase 2)
- ELOVL3 (ELOVL fatty acid elongase 3)
- ELOVL5 (ELOVL fatty acid elongase 5)
- ELOVL6 (ELOVL fatty acid elongase 6)
- ELOVL7 (ELOVL fatty acid elongase 7)
- HACD1 (3-hydroxyacyl-CoA dehydratase 1)
- HACD2 (3-hydroxyacyl-CoA dehydratase 2)
- HSD17B12 (hydroxysteroid 17-beta dehydrogenase 12)
- TECR (trans-2,3-enoyl-CoA reductase)

Link: http://amigo.geneontology.org/amigo/term/GO_0035338
